# Essential thrombocythemia

Organism: Homo sapiens
Source: Enrichr library Rare Diseases AutoRIF ARCHS4 Predictions
Set type: genes associated with a disease
Resource: https://amp.pharm.mssm.edu/geneshot/

Genes (200):
ABCC1, ABCD1, ACIN1, AMPD3, ANAPC2, ANXA11, AP5B1, AP5Z1, APH1A, ARAP1, ARHGAP4, ARHGAP45, ARHGEF2, ARRB2, ATXN2L, ATXN7L3, BCL3, CAPZB, CD4, CEBPB, CHMP4B, CHPF2, CHST11, CLASRP, CLCN7,
CMTR1, CREG1, CRTC2, CSK, CSNK1G2, CTDSP1, CTSZ, CYBA, CYTH1, DCAF15, DENND4B, DIAPH1, DNM2, DOCK2, DPP7, EFHD2, EHBP1L1, EHD1, ELF4, ELL, EMILIN2, EML3, FBRS, FCGRT, FERMT3,
FLII, FMNL1, FOSL2, FURIN, GAA, GAK, GMIP, GNAI2, GRAMD1A, GRINA, GRK2, GRK6, GRN, HCK, HDAC7, HELZ2, HLA-A, ICAM1, IGF2R, IKBKG, IL10RA, IRF5, ISY1-RAB43, KDM5C, KHNYN,
KLF13, KLF16, LAMP1, LAPTM5, LASP1, LGALS9, LILRB2, LRCH4, LRP10, LYN, MAFG, MAN2B1, MAP2K3, MAP3K11, MAPKAPK2, MED15, MGAT1, MINK1, MOB3C, MOGS, MSN, MYH9, MYO1G, MYO9B, NADK,
NBEAL2, NCKAP1L, NFKB1, NFKB2, NINJ1, NOP9, NRROS, NUCB1, OGFR, OSCAR, PACSIN2, PARP10, PBX2, PHRF1, PICALM, PIEZO1, PIK3R5, PILRA, PIM3, PLCB2, PLEKHM2, PLEKHO2, PLXND1, PNPLA6, PPP1R12C,
PPP1R18, PPP1R9B, PPP6R1, PRKCD, PSAP, PTPN1, RAB35, RAB5C, RAPGEF1, RELB, RELT, REXO1, RHOG, RIN3, RNF19B, RPS6KA1, SART1, SBNO2, SDF4, SEPTIN9, SF1, SH3BP1, SIPA1, SIRPA, SLC15A3,
SLC38A10, SPI1, SQOR, STAT5A, STAT5B, STAT6, STK40, STX11, STXBP2, SUN2, SUPT6H, SZRD1, TAOK2, TBC1D2B, TCIRG1, TEP1, TFE3, TGFB1, TGOLN2, THEMIS2, TICAM1, TLN1, TLR2, TMBIM1, TMEM127,
TMEM259, TNFAIP2, TNFRSF14, TNFRSF1A, TNFRSF1B, TNIP1, TOM1, TPP1, TRAPPC10, TRIM25, TYK2, TYMP, UNC13D, UNC93B1, UPF1, USF2, VASP, WDR1, WDR81, XAB2, ZC3H12A, ZDHHC5, ZNF710, ZNF865, ZYX
